Hemoglobin sickle-beta thalassemia
Homo sapiens, Enrichr library Rare Diseases AutoRIF Gene Lists

Set type: genes associated with a disease
Resource: https://amp.pharm.mssm.edu/geneshot/

Genes (11):
- PHIP (PHIP subunit of CUL4-Ring ligase complex)
- HBG2 (hemoglobin subunit gamma 2)
- HBA2 (hemoglobin subunit alpha 2)
- SARAF (store-operated calcium entry associated regulatory factor)
- SCD (stearoyl-CoA desaturase)
- HBD (hemoglobin subunit delta)
- ECD (ecdysoneless cell cycle regulator)
- SRI (sorcin)
- SCT (secretin)
- HBB (hemoglobin subunit beta)
- HBA1 (hemoglobin subunit alpha 1)
